Organism: Macaca mulatta
Source: Gene Ontology annotations
Aspect: cellular component
Evidence codes: IBA biological aspect of ancestor; IEA electronic annotation

Genes annotated directly (3):
- CAPN2: part of, IEA
- CAPNS1: part of, IBA
- A0A1D5R5G3: part of, IBA

GO term: calpain complex
A calcium-dependent protease complex that processes its substrate by limited proteolysis rather than degrading it. In some cases limited proteolysis is required for the activation of its substrate.
Identifier: GO:0110158
Parent terms: is a caspase complex; part of cytoplasm
